mitochondrial pyruvate carrier deficiency
Homo sapiens, Alliance of Genome Resources disease annotations

A mitochondrial metabolism disease that is characterized by delayed psychomotor development and lactic acidosis with a normal lactate/pyruvate ratio resulting from impaired mitochondrial pyruvate oxidation and has material basis in homozygous mutation in the BRP44L gene on chromosome 6q27.

Identifier: DOID:0080363
Synonyms: MPC1-RELATED CONDITION; MPYCD
Parent terms: is a autosomal recessive disease; is a lactic acidosis; is a mitochondrial metabolism disease; is a Pyruvate Metabolism, Inborn Errors; is a Psychomotor Disorders
Evidence codes: IAGP association of genotype and phenotype; IEA electronic annotation

Associated genes (1):
- MPC1 (mitochondrial pyruvate carrier 1): implicated via orthology, IEA based on Mpc1 (Dme) | implicated, IAGP
